# Sarcopenia

Organism: Homo sapiens
Source: Enrichr library DisGeNET
Set type: genes associated with a disease
Resource: https://www.disgenet.org

Genes (27):
ACTN3, ACE, SUPV3L1, GH1, FBXO32, TNF, REN, LMNA, SOD1, BMAL1, GADD45A, FOXO1, RUNX1, NR3C1, MIP, METTL21C, TRIM63, IGF1, MTOR, NFKB1, PRSS12, MTHFR, LEP, MSTN, RPS6,
HSD11B1, NCAM1
